Organism: Homo sapiens
Source: Harmonizome dataset COMPARTMENTS Text-mining Protein Localization Evidence Scores
Set type: cellular component
Association: protein-cellular component associations from automated text-mining of biomedical literature
Measurement: association by text-mining

Genes (44):
CNTNAP1, GUK1, NFASC, TJP2, CDK12, TJP1, GALNT12, EPB41, PRPF40A, ATP1A2, ATP1A3, MARCHF7, MRO, WWC1, PLPP3, NLGN3, KCNQ4, MELTF, MAP4K2, WHRN, MPDZ, LATS1, TJP3, YAP1, LPP,
PTPN13, PALS1, ARHGEF7, RPS6, MIP, BCHE, ACP3, NEXN, DLG1, ADSL, ANK1, CADM1, CSN2, GYPC, OCLN, CD59, DNM2, CTSC, VCL

Gene list: septate junction
A cell-cell junction that forms a continuous band around each cell in an epithelium; within the septate junction the membranes of adjacent cells maintain a constant distance of approximately 15 nm; found in invertebrates. (Gene Ontology, GO_0005918)
